Set: werner syndrome
Species: Homo sapiens
Database: Harmonizome dataset DISEASES Text-mining Gene-Disease Association Evidence Scores
Description: OMIM mapping confirmed by DO. [LS]. (Human Disease Ontology, DOID_5688)
Set type: disease
Association: gene-disease associations from automated text-mining of biomedical literature
Measurement: association by text-mining

Genes (155):
WRN, RECQL4, RECQL, RECQL5, BLM, WRNIP1, GTF2E2, LMNA, XRCC6, FEN1, PURG, PRKDC, RAD18, TOP3A, RAD52, DDX19B, DNA2, H2AX, PLRG1, TOP1, ATM, RAD51, DNAH8, POT1, NHEJ1,
NEIL1, MRE11, PARP1, RAD54L, ERCC6, LYPD1, DHX9, TP53, DDX11, DDX11L8, EIF2S2, DDX56, RPA2, BRIP1, MUS81, RALY, PPP2CB, BCAS2, PCNA, LIG4, EFEMP1, REXO4, XRCC4, ANK1, MAPK14,
NUP107, RAD50, PARP2, ERCC2, SIRT7, ERCC4, GOLGA3, NDC1, SIRT1, CHAF1A, PRPF19, SIRT6, UNG, RPA1, UBE2V2, SAFB, RPS9, SSRP1, RAD54B, RBPMS, MAPKAPK2, EXO1, INS, CDK20, CDC5L,
SSBP1, SIRT2, SNHG12, GSR, HNRNPM, BRCA1, PML, TERT, SIRT5, SIRT4, SLC7A4, RPS3, TREX1, TAGLN, NEFL, POLM, FGFR1, STN1, DNMT3B, INSR, TERF1, CIDEC, RMI1, ERCC1, RFC5,
VCP, RFC3, LMNB1, SIRT3, FANCD2, HPRT1, RFC4, MLH1, CDKN1A, IGFBP3, UBE2N, CHEK1, FN1, ATRX, TNKS2, RAD17, EFEMP2, XRCC5, HAT1, ERCC5, HNRNPU, C1QBP, ERCC3, RPS6KA3, TWNK,
RFC1, GLRX, CAVIN1, SAMHD1, REV1, G6PD, XRCC3, ETV5, HDAC5, IGF1, PGD, DDX21, BCAN, POLL, TMPO, CRABP1, XPNPEP1, PTEN, RIPK2, TNKS, NEUROG1, H3-7, H3-3B, H3-3A, PLG,
FAXDC2, CACNA1G, LOXL2, CKMT2, RFC2
